Compound: PREDNISOLONE ACETATE
Species: Homo sapiens
Database: Probes & Drugs

Targets (4):
- NR3C2 (nuclear receptor subfamily 3 group C member 2): agonist
- NR3C1 (nuclear receptor subfamily 3 group C member 1): agonist; drug target
- HIF1A (hypoxia inducible factor 1 subunit alpha): biochemical pActivity 7.6
- PGR (progesterone receptor): biochemical pActivity 4.55
